Organism: Mus musculus
Source: Enrichr library MGI Mammalian Phenotype Level 4 2024
Set type: genes associated with a phenotype
Resource: http://www.informatics.jax.org/

Genes (57):
- Mapk14 (mitogen-activated protein kinase 14)
- Utf1 (undifferentiated embryonic cell transcription factor 1)
- Ankmy2 (ankyrin repeat and MYND domain containing 2)
- Pparg (peroxisome proliferator activated receptor gamma)
- Colgalt1 (collagen beta(1-O)galactosyltransferase 1)
- Csde1 (cold shock domain containing E1, RNA binding)
- Plac1 (placental specific protein 1)
- Wnt7b (WNT family member 7B)
- Slc30a9 (solute carrier family 30 (zinc transporter), member 9)
- Ube2l3 (ubiquitin-conjugating enzyme E2L 3)
- Pkd1 (polycystin 1, transient receptor potential channel interacting)
- Pdgfra (platelet derived growth factor receptor, alpha polypeptide)
- Ascl2 (achaete-scute family bHLH transcription factor 2)
- Esx1 (extraembryonic, spermatogenesis, homeobox 1)
- F2r (coagulation factor II thrombin receptor)
- Raf1 (Raf1 proto-oncogene, serine/threonine kinase)
- Fgfr2 (fibroblast growth factor receptor 2)
- Cox7c (cytochrome c oxidase subunit 7C)
- Gjb5 (gap junction protein, beta 5)
- Ctbp2 (C-terminal binding protein 2)
- Mapk1 (mitogen-activated protein kinase 1)
- Akt1 (Akt serine/threonine kinase 1)
- Wnt2 (WNT family member 2)
- Rtl1 (retrotransposon Gaglike 1)
- Vhl (von Hippel-Lindau tumor suppressor)
- Ss18 (SS18, subunit of BAF chromatin remodeling complex)
- Ncoa6 (nuclear receptor coactivator 6)
- Spint1 (serine protease inhibitor, Kunitz type 1)
- Il11ra1 (interleukin 11 receptor subunit alpha 1)
- Ccnf (cyclin F)
- Thbd (thrombomodulin)
- Wdr83 (WD repeat domain containing 83)
- Socs3 (suppressor of cytokine signaling 3)
- Prdm1 (PR domain containing 1, with ZNF domain)
- Csf2 (colony stimulating factor 2 (granulocyte-macrophage))
- Dap3 (death associated protein 3)
- T (brachyury, T-box transcription factor T)
- Met (met proto-oncogene, receptor tyrosine kinase)
- Etv2 (ets variant 2)
- Plk2 (polo like kinase 2)
- Mecr (mitochondrial trans-2-enoyl-CoA reductase)
- Cul7 (cullin 7)
- Abca1 (ATP-binding cassette, sub-family A member 1)
- Stk11 (serine/threonine kinase 11)
- Gjb2 (gap junction protein, beta 2)
- Arnt (aryl hydrocarbon receptor nuclear translocator)
- Pcgf6 (polycomb group ring finger 6)
- Trip12 (thyroid hormone receptor interactor 12)
- Ppard (peroxisome proliferator activator receptor delta)
- Syde1 (synapse defective 1, Rho GTPase, homolog 1 (C. elegans))
- Npm1 (nucleophosmin 1)
- Pnpla6 (patatin-like phospholipase domain containing 6)
- Slk (STE20-like kinase)
- Hand1 (heart and neural crest derivatives expressed 1)
- Pdpk1 (3-phosphoinositide dependent protein kinase 1)
- Fgg (fibrinogen gamma chain)
- Dlx3 (distal-less homeobox 3)

Set: Abnormal Placenta Development MP:0001712
